# mononucleate vegetative cell

Organism: Schizosaccharomyces pombe
Source: PomBase single-locus phenotype annotations

A physical cellular phenotype observed in the vegetative growth phase of the life cycle in which a cell contains a single nucleus.

Genes whose perturbation gives this phenotype (2):
- ssb1 (DNA replication factor A subunit Ssb1): ssb1delta (deletion, microscopy) PMID:9111307
- brr6 (nuclear envelope protein Brr6/Brl1): brr6delta (deletion, microscopy) PMID:17993570

Further genes annotated to more specific terms (115):
cdc2, rqh1, pfh1, csc1, nuc2, cut9, cdc5, dma1, ade5, ark1, ade7, ase1, cdc25, mcm4, alp4, cdc1, cut12, cdc13, hsk1, spp1, sds22, plo1, prp16, pcn1, cdc20,
orc5, cwf15, dis1, orc2, pog1, cka1, cdc18, tif1, pch1, ade8, cdc27, mph1, mis4, ssp1, cut1, prp12, prp2, fas2, byr4, ask1, ade6, ppc89, srk1, dpb2, cut8,
cdc45, rfc2, crm1, cdc6, mcm6, cbf11, cut15, mcl1, pol1, cdc48, imp1, alp5, gfh1, rpn11, nap1, mcm2, dfp1, fft3, cdc31, cdc14, cdc10, ade10, smc6, cdc23, rpn12,
alp21, pob1, cut7, mis3, cut2, sds21, cdc22, smc5, mcm5, top3, dsk1, spb70, spp2, toe3, tbf1, nda2, chk1, ade4, cdc17, res1, cdc24, nda3, dhp1, dna2, rad4,
mcm7, rna14, cdc28, dad5, SPOM_SPAC11D3.06, cut23, mal2, sfh1, orc1, orc4, cdc16, arc1, rum1, ubc11, tgs1

Identifier: FYPO:0000060
Synonyms: mononucleate during vegetative growth
Parent terms: is a cellular physical quality phenotype during vegetative growth; is a mononucleate
Child terms with annotated genes: elongated mononucleate vegetative cell (75); inviable after spore germination, single or double cell division, arrest with single nucleus (5); aseptate mononucleate vegetative cell (58); swollen elongated cell with enlarged nucleus (10); mononucleate vegetative cell with mislocalized nucleus (16); inviable mononucleate vegetative cell (92); small mononucleate vegetative cell (1); mononucleate monoseptate vegetative cell with anucleate compartment (35)
